GO Biological Process Annotations 2023
Organism: Homo sapiens
Source: Harmonizome
curated annotations of genes with biological processes

negative regulation of adherens junction organization: BMP6, RDX, VEGFA
  Any process that stops, prevents or reduces the frequency, rate or extent of adherens junction organization. (Gene Ontology, GO_1903392)
positive regulation of cellular glucuronidation: PRKCE
  Any process that activates or increases the frequency, rate or extent of cellular glucuronidation. (Gene Ontology, GO_2001031)
cortisol metabolic process: CACNA1H, CYP11A1, CYP11B1, CYP11B2, HSD11B2
  The chemical reactions and pathways involving cortisol, the steroid hormone 11-beta-17,21-trihydroxypregn-4-ene-3,20-dione. Cortisol is synthesized from cholesterol in the adrenal gland and controls carbohydrate, fat and protein metabolism and has anti-inflammatory properties. (Gene Ontology, GO_0034650)
positive regulation of lung ciliated cell differentiation: FOXJ1, TP73
  Any process that activates or increases the frequency, rate or extent of lung ciliated cell differentiation. (Gene Ontology, GO_1901248)
polyamine deacetylation: HDAC10, HDAC6
positive regulation of 1-phosphatidylinositol-4-phosphate 5-kinase activity: DGKZ
lipophagy: AUP1, RAB7A
negative regulation of neuroblast proliferation: NF1, PTN
  Any process that stops, prevents, or reduces the frequency, rate or extent of the proliferation of neuroblasts. (Gene Ontology, GO_0007406)
regulation of tumor necrosis factor (ligand) superfamily member 11 production: ADAM8, IFNG, LTF
  Any process that modulates the frequency, rate or extent of tumor necrosis factor (ligand) superfamily member 11 production. (Gene Ontology, GO_2000307)
pantothenate metabolic process: AASDHPPT, PANK2, VNN1, VNN2
  The chemical reactions and pathways involving pantothenate, the anion of pantothenic acid, the amide of beta-alanine and pantoic acid. It is a B complex vitamin that is a constituent of coenzyme A and is distributed ubiquitously in foods. (Gene Ontology, GO_0015939)
positive regulation of metanephric mesenchymal cell migration by platelet-derived growth factor receptor-beta signaling pathway: PDGFA, PDGFB, PDGFRB
  Any process that increases the frequency, rate or extent of metanephric mesenchymal cell migration as a result of the series of molecular signals generated as a consequence of a platelet-derived growth factor receptor-beta binding to one of its physiological ligands. (Gene Ontology, GO_0035793)
lysosomal protein catabolic process: VMA22, CLN3, LAMP2, VMA12, VPS13A
positive regulation of interleukin-33 production: TNF
cellular response to progesterone stimulus: ACOD1, SRC, TRERF1
  Any process that results in a change in state or activity of a cell (in terms of movement, secretion, enzyme production, gene expression, etc.) as a result of a progesterone stimulus. (Gene Ontology, GO_0071393)
negative regulation of metallopeptidase activity: LRP1, RECK, TIMP1, TIMP2, TIMP3
negative regulation of polynucleotide adenylyltransferase activity: ZFP36
mRNA 3'-end processing by stem-loop binding and cleavage: CPSF2, CPSF3, LSM10, LSM11, SLBP, ZNF473
  Any process involved in forming the mature 3' end of a histone mRNA molecule. (Gene Ontology, GO_0006398)
brush border assembly: ANKS4B, CDHR2, CDHR5, MYO7B, USH1C
negative regulation of fibroblast growth factor receptor signaling pathway involved in ureteric bud formation: GATA3
  Any process that stops, prevents or reduces the frequency, rate or extent of fibroblast growth factor receptor signaling pathway involved in ureteric bud formation. (Gene Ontology, GO_2000703)
regulation of systemic arterial blood pressure by atrial natriuretic peptide: CORIN, RASL10B
  The regulation of blood pressure mediated by the signaling molecule atrial natriuretic peptide. (Gene Ontology, GO_0003050)
positive regulation of mammary gland epithelial cell proliferation: RREB1, RTN4, ZNF703
  Any process that activates or increases the rate or extent of mammary gland epithelial cell proliferation. (Gene Ontology, GO_0033601)
plasmacytoid dendritic cell differentiation: IRF8
regulation of skeletal muscle acetylcholine-gated channel clustering: FZD9, MESD
positive regulation of glucose mediated signaling pathway: PIH1D1, SMARCA4, SMARCB1
regulation of AV node cell action potential: CXADR, GJA5, RYR2
  Any process that modulates the frequency, rate or extent of action potential creation, propagation or termination in an atrioventricular node myocyte. This typically occurs via modulation of the activity or expression of voltage-gated ion channels. (Gene Ontology, GO_0098904)
peptide antigen transport: CD209, CLEC4M, TAP2
  The directed movement of a peptide antigen into, out of or within a cell, or between cells, by means of some agent such as a transporter or pore. The peptide antigen is typically, but not always, processed from an endogenous or exogenous protein. (Gene Ontology, GO_0046968)
negative regulation of cytoplasmic translational elongation: CPEB2, CPEB3
  Any process that stops, prevents or reduces the frequency, rate or extent of cytoplasmic translational elongation. (Gene Ontology, GO_1900248)
cap2 mRNA methylation: CMTR2
  Methylation of the ribose of the first and second nucleotides of a 5'-capped mRNA. (Gene Ontology, GO_0097310)
medium-chain fatty-acyl-CoA metabolic process: ACOT7, ACSM2A, HSD17B4, NUDT19, NUDT7, NUDT8
  The chemical reactions and pathways involving medium-chain fatty-acyl-CoAs, any derivative of coenzyme A in which the sulfhydryl group is in a thioester linkage with a long-chain fatty-acyl group. A medium-chain fatty acid is a fatty acid with a chain length of between C6 and C12. (Gene Ontology, GO_0036112)
protein depalmitoleylation: NOTUM
